PRPF3 (Homo sapiens): relations recorded in curated interaction databases

PRPF3 interacts with ACE2 (BioGRID) [PMID 36057605]; ACTC1 (BioGRID) [PMID 30890647]; ADARB1 (BioGRID) [PMID 32433965]; AKAP7 (IntAct/BioGRID) [PMID 28514442, 33961781]; ALYREF (IntAct/BioGRID) [PMID 27173435]; AR (BioGRID) [PMID 33640491, 35785414]; ARHGAP24 (BioGRID) [PMID 36168627]; ARHGAP36 (IntAct/BioGRID) [PMID 32203420]; ATF1 (BioGRID) [PMID 35271311]; AURKB (BioGRID) [PMID 23443559]; BCAS2 (BioGRID) [PMID 22939629]; BMI1 (IntAct) [PMID 34316702]; BRCA1 (BioGRID) [PMID 25184681]; BRD2 (BioGRID) [PMID 31753913]; BRD3 (BioGRID) [PMID 31753913]; BRD4 (BioGRID) [PMID 32416067]; BRD7 (BioGRID) [PMID 30940648]; CALM1 (BioGRID) [PMID 35271311]; CALM2 (BioGRID) [PMID 35271311]; CALM3 (BioGRID) [PMID 35271311]; CARD10 (IntAct/BioGRID) [PMID 32296183]; CASK (BioGRID) [PMID 30217970]; CASQ2 (BioGRID) [PMID 26186194]; CBX3 (BioGRID) [PMID 34079125]; CCDC125 (IntAct/BioGRID) [PMID 32296183].
PRPF3 interacts with CCDC136 (BioGRID) [PMID 32296183]; CCDC85B (IntAct/BioGRID/HPRD) [PMID 16189514]; CD2BP2 (BioGRID) [PMID 26344197, 28561026, 35271311]; CDC5L (IntAct/BioGRID) [PMID 20467437, 20595234, 22939629]; CDK13 (BioGRID) [PMID 22939629]; CENATAC (IntAct/BioGRID) [PMID 26186194, 26627737, 28514442, 33961781]; CEP250 (BioGRID) [PMID 23443559]; CEP70 (IntAct/BioGRID) [PMID 32296183]; CHCHD2 (IntAct/BioGRID) [PMID 27173435]; CHD3 (BioGRID) [PMID 28977666]; CHD4 (BioGRID) [PMID 28977666]; CIT (BioGRID) [PMID 31586073]; COIL (BioGRID) [PMID 33961781, 34079125]; CPSF1 (BioGRID) [PMID 29395067]; CPSF6 (BioGRID) [PMID 35271311]; CSNK1E (BioGRID) [PMID 24981860]; CTNNBL1 (IntAct/BioGRID) [PMID 22365833]; DDRGK1 (BioGRID) [PMID 32807901]; DDX21 (BioGRID) [PMID 35271311]; DDX23 (IntAct/BioGRID) [PMID 26186194, 26344197, 28514442, 33961781, 34079125]; DDX39B (BioGRID) [PMID 35271311]; DHX8 (BioGRID) [PMID 34079125]; DISC1 (IntAct/BioGRID) [PMID 29961565]; DOT1L (BioGRID) [PMID 35850772]; DPY30 (IntAct/BioGRID/HPRD) [PMID 16189514].
PRPF3 interacts with DVL2 (IntAct/BioGRID/HPRD) [PMID 16189514]; DVL3 (IntAct/BioGRID/HPRD) [PMID 16189514]; EFTUD2 (BioGRID/HPRD) [PMID 12456665, 28515276, 33961781, 35271311]; EIF4A3 (BioGRID) [PMID 22939629]; ELAVL1 (BioGRID) [PMID 19322201]; ELOA (BioGRID) [PMID 24981860, 33298525]; EP300 (BioGRID) [PMID 33742100]; ERCC6 (BioGRID) [PMID 26030138]; ESR1 (BioGRID) [PMID 33731348]; FAM9B (IntAct/BioGRID) [PMID 25416956, 25910212, 32296183]; FANCD2 (BioGRID) [PMID 31180492]; FAU (IntAct/BioGRID) [PMID 27173435]; FBL (BioGRID) [PMID 22939629]; FBXO11 (IntAct/BioGRID) [PMID 28514442, 33961781]; FCHO1 (IntAct/BioGRID) [PMID 32296183]; FOXA1 (BioGRID) [PMID 27926873]; FRA10AC1 (IntAct/BioGRID) [PMID 22365833]; FUS (BioGRID) [PMID 35271311]; FZR1 (BioGRID) [PMID 33306668]; GLDC (BioGRID) [PMID 34244482]; GOLGA2 (IntAct/BioGRID) [PMID 32296183]; GPRASP2 (IntAct/BioGRID) [PMID 25910212]; GTPBP3 (IntAct/BioGRID/HPRD) [PMID 16189514]; H2AC4 (BioGRID) [PMID 27248496]; H2AC8 (BioGRID) [PMID 27248496].
PRPF3 interacts with H2BC3 (BioGRID) [PMID 27248496]; H3C1 (IntAct/BioGRID) [PMID 26527279, 29568061]; H3C10 (IntAct/BioGRID) [PMID 26527279, 29568061]; H3C11 (IntAct/BioGRID) [PMID 26527279, 29568061]; H3C12 (IntAct/BioGRID) [PMID 26527279, 29568061]; H3C2 (IntAct/BioGRID) [PMID 26527279, 29568061]; H3C3 (IntAct/BioGRID) [PMID 26527279, 29568061]; H3C4 (IntAct/BioGRID) [PMID 26527279, 29568061]; H3C6 (IntAct/BioGRID) [PMID 26527279, 29568061]; H3C7 (IntAct/BioGRID) [PMID 26527279, 29568061]; H3C8 (IntAct/BioGRID) [PMID 26527279, 29568061]; H4C1 (BioGRID) [PMID 27248496, 30804502]; H4C11 (BioGRID) [PMID 27248496, 30804502]; H4C12 (BioGRID) [PMID 27248496, 30804502]; H4C13 (BioGRID) [PMID 27248496, 30804502]; H4C14 (BioGRID) [PMID 27248496, 30804502]; H4C15 (BioGRID) [PMID 27248496, 30804502]; H4C16 (BioGRID) [PMID 27248496, 30804502]; H4C2 (BioGRID) [PMID 27248496, 30804502]; H4C3 (BioGRID) [PMID 27248496, 30804502]; H4C4 (BioGRID) [PMID 27248496, 30804502]; H4C5 (BioGRID) [PMID 27248496, 30804502]; H4C6 (BioGRID) [PMID 27248496, 30804502]; H4C8 (BioGRID) [PMID 27248496, 30804502]; H4C9 (BioGRID) [PMID 27248496, 30804502].
PRPF3 interacts with HABP4 (BioGRID) [PMID 28695742]; HCFC1 (HPRD) [PMID 12456665]; HNRNPA1 (BioGRID) [PMID 35831314]; HNRNPL (BioGRID) [PMID 28611215]; HNRNPM (BioGRID) [PMID 22939629]; HSF2BP (IntAct/BioGRID) [PMID 32296183]; IFI16 (BioGRID) [PMID 31665637]; ILKAP (IntAct/BioGRID) [PMID 27880917]; JUN (IntAct) [PMID 25609649]; KIF14 (BioGRID) [PMID 31586073]; KIFAP3 (IntAct/BioGRID) [PMID 26496610]; LARP7 (BioGRID) [PMID 26725010, 29845934]; LIN28A (BioGRID) [PMID 24778252]; LRPAP1 (BioGRID) [PMID 24981860]; LSM1 (BioGRID) [PMID 22939629, 26344197]; LSM2 (IntAct/BioGRID) [PMID 28514442, 29395067, 33961781]; LSM3 (IntAct/BioGRID) [PMID 28514442, 33961781]; LSM4 (IntAct/BioGRID) [PMID 27173435, 28514442, 29395067, 33961781]; LSM5 (IntAct/BioGRID) [PMID 28514442, 33961781]; LSM6 (IntAct/BioGRID) [PMID 27173435, 28514442, 33961781]; LSM7 (BioGRID) [PMID 33961781]; LSM8 (IntAct/BioGRID) [PMID 27173435, 28514442]; LZTS1 (IntAct/BioGRID) [PMID 32296183]; MAFB (BioGRID) [PMID 31822558]; MAPRE1 (BioGRID) [PMID 30217970].
PRPF3 interacts with MCM7 (IntAct) [PMID 23764002]; MEN1 (BioGRID) [PMID 35850772]; MEPCE (IntAct/BioGRID) [PMID 17643375, 24778252, 28514442, 29845934, 33961781]; MFAP1 (IntAct/BioGRID) [PMID 22365833]; MID2 (IntAct/BioGRID) [PMID 25910212]; MKI67 (IntAct/BioGRID) [PMID 26949251]; MMS19 (BioGRID) [PMID 22678362]; MPHOSPH6 (BioGRID) [PMID 22939629]; MYC (BioGRID) [PMID 29467282, 30415952, 35013218]; MYCN (BioGRID) [PMID 35013218]; NAA40 (BioGRID) [PMID 33916271]; NACC1 (IntAct/BioGRID) [PMID 32296183]; NAV2 (BioGRID) [PMID 25910212]; NCBP3 (IntAct) [PMID 32960270]; NCKIPSD (BioGRID) [PMID 35831314]; NCL (BioGRID) [PMID 27049334]; NEDD8 (IntAct) [PMID 18274552]; NINL (BioGRID) [PMID 32296183]; NKAP (IntAct/BioGRID) [PMID 22365833]; NKAPD1 (IntAct/BioGRID) [PMID 32296183]; NNT (BioGRID) [PMID 22939629]; NOP56 (BioGRID) [PMID 34079125]; NOP58 (BioGRID) [PMID 22939629]; NTRK1 (BioGRID) [PMID 25921289]; NUPR1 (BioGRID) [PMID 32780723].
PRPF3 interacts with OBSL1 (BioGRID) [PMID 24711643]; OLA1 (IntAct/BioGRID) [PMID 27173435]; OSBPL3 (IntAct/BioGRID) [PMID 32296183]; PABPC1 (BioGRID) [PMID 22939629]; PATL1 (BioGRID) [PMID 22939629, 26344197, 29395067]; PCBP1 (IntAct/BioGRID) [PMID 22365833]; PHB1 (BioGRID) [PMID 27025967]; PHC2 (IntAct/BioGRID) [PMID 25910212]; PHF3 (BioGRID) [PMID 24981860]; PIP4K2A (BioGRID) [PMID 24981860]; PIP4K2B (IntAct/BioGRID) [PMID 32296183]; PLEKHA4 (BioGRID) [PMID 31091453]; PLRG1 (BioGRID) [PMID 26344197]; PML (BioGRID) [PMID 34795231]; POU5F1 (BioGRID) [PMID 26687479]; PPIH (IntAct/BioGRID) [PMID 16723661, 27173435]; PRKN (BioGRID) [PMID 35256949, 35509820]; PRP4K (BioGRID) [PMID 35271311]; PRPF19 (BioGRID) [PMID 20595234, 22939629, 26344197]; PRPF31 (IntAct/BioGRID) [PMID 16723661, 26344197, 28514442, 33961781]; PRPF4 (IntAct/BioGRID) [PMID 16723661, 19615732, 22939629, 24981860, 26344197, 26496610 and 3 more]; PRPF6 (IntAct/BioGRID) [PMID 16723661, 22939629, 26344197, 28514442, 33961781]; PRPF8 (BioGRID) [PMID 20595234, 22939629, 26344197, 28515276, 34144037, 35271311]; PSMD3 (IntAct/BioGRID) [PMID 25910212]; PTBP3 (IntAct) [PMID 22575643].
PRPF3 interacts with PYHIN1 (BioGRID) [PMID 28077445]; RAB4B (IntAct/BioGRID) [PMID 26496610]; RABEP1 (IntAct/BioGRID) [PMID 32296183]; RACK1 (BioGRID) [PMID 35271311]; RAD18 (BioGRID) [PMID 31076518]; RAF1 (IntAct) [PMID 37045861]; RANBP9 (BioGRID) [PMID 35833506]; RBM17 (BioGRID) [PMID 35271311]; RBM25 (BioGRID) [PMID 22939629, 26344197]; RBM26 (BioGRID) [PMID 26344197]; RBM39 (IntAct/BioGRID) [PMID 22365833, 28302793, 35271311]; RBM42 (IntAct/BioGRID) [PMID 28514442, 33961781, 35271311]; RBMS2 (BioGRID) [PMID 33961781]; RC3H2 (BioGRID) [PMID 30209976]; RIOK1 (BioGRID) [PMID 21081503]; RNF151 (IntAct/BioGRID) [PMID 32296183]; RNH1 (IntAct/BioGRID) [PMID 27173435]; RNPS1 (IntAct/BioGRID) [PMID 17353931]; RNU6-1 (IntAct) [PMID 26161500]; RPL26L1 (IntAct/BioGRID) [PMID 27173435]; RPL31 (BioGRID) [PMID 34079125]; RPL32 (IntAct/BioGRID) [PMID 27173435]; RPS10 (BioGRID) [PMID 22939629]; RPS16 (BioGRID) [PMID 35271311]; RPS6 (BioGRID) [PMID 34079125].
PRPF3 interacts with SART1 (IntAct/BioGRID) [PMID 11350945, 16723661, 22939629, 26344197, 28514442, 33961781]; SART3 (IntAct/BioGRID/HPRD) [PMID 15452143, 19615732, 20595234, 27173435, 28514442, 33961781]; SEPTIN2 (BioGRID) [PMID 22939629]; SEPTIN7 (BioGRID) [PMID 22939629]; SERBP1 (BioGRID) [PMID 28695742]; SF3A1 (BioGRID) [PMID 22939629, 35271311]; SF3A2 (IntAct/BioGRID) [PMID 17332742, 22939629, 35271311]; SF3A3 (BioGRID) [PMID 22939629]; SF3B1 (BioGRID) [PMID 26344197, 35271311]; SF3B2 (IntAct/BioGRID) [PMID 22365833]; SF3B3 (BioGRID) [PMID 26344197]; SHKBP1 (IntAct/BioGRID) [PMID 32296183]; SIRT6 (BioGRID) [PMID 34244565]; SLU7 (IntAct/BioGRID) [PMID 22365833]; SLX4 (BioGRID) [PMID 37071664]; SMNDC1 (IntAct/BioGRID) [PMID 22365833]; SNIP1 (IntAct/BioGRID) [PMID 22365833]; SNRNP200 (IntAct/BioGRID) [PMID 25849387, 28514442]; SNRNP27 (IntAct/BioGRID) [PMID 28514442, 33961781]; SNRNP40 (IntAct/BioGRID) [PMID 26186194, 28514442, 33961781, 35271311, 37689310]; SNRNP70 (BioGRID/HPRD) [PMID 12456665, 26344197, 29802200]; SNRPA (BioGRID) [PMID 35271311]; SNRPA1 (BioGRID) [PMID 22939629]; SNRPB (IntAct/BioGRID) [PMID 28514442, 33961781, 35271311]; SNRPB2 (BioGRID) [PMID 35271311].
PRPF3 interacts with SNRPC (BioGRID) [PMID 22939629, 35271311]; SNRPD1 (IntAct/BioGRID) [PMID 28514442, 33961781]; SNRPD2 (IntAct/BioGRID) [PMID 22939629, 28514442, 33961781, 35271311]; SNRPD3 (BioGRID) [PMID 26344197, 33961781]; SNRPE (IntAct/BioGRID) [PMID 28514442, 33961781]; SNRPF (IntAct/BioGRID) [PMID 28514442, 33961781, 35271311]; SNRPG (BioGRID) [PMID 28514442, 33961781]; SNRPGP15 (IntAct) [PMID 28514442]; SNRPN (IntAct/BioGRID/HPRD) [PMID 12456665, 17353931, 28514442, 33961781]; SNU13 (IntAct/BioGRID) [PMID 16723661, 28514442, 33961781]; SON (BioGRID) [PMID 22939629]; SPOUT1 (BioGRID) [PMID 24981860]; SRRM1 (BioGRID) [PMID 16159877, 26344197]; SRRM2 (BioGRID) [PMID 22939629]; SRSF5 (BioGRID) [PMID 22939629]; SRSF7 (BioGRID) [PMID 22939629]; SSRP1 (BioGRID) [PMID 35271311]; SSX2IP (IntAct/BioGRID) [PMID 32296183]; SUPT16H (BioGRID) [PMID 22939629]; TACO1 (BioGRID) [PMID 24981860]; TARDBP (BioGRID) [PMID 20020773]; TCF7L2 (IntAct/BioGRID) [PMID 30833792]; TFIP11 (BioGRID) [PMID 26344197]; THRAP3 (BioGRID) [PMID 22939629]; TIPARP (BioGRID) [PMID 35439318].
PRPF3 interacts with TMOD3 (IntAct/BioGRID) [PMID 28514442, 33961781]; TOP1 (BioGRID) [PMID 35271311]; TP53 (BioGRID) [PMID 32807901]; TRA2A (BioGRID) [PMID 26186194]; TRIM39 (IntAct/BioGRID) [PMID 21516116, 25416956, 25910212, 32296183]; TRIM67 (BioGRID) [PMID 36215168]; TSPYL1 (BioGRID) [PMID 32296183]; TUBG1 (BioGRID) [PMID 23443559]; TUT1 (IntAct/BioGRID) [PMID 28514442, 33961781]; TXLNA (IntAct/BioGRID) [PMID 32296183]; TXNL4A (IntAct/BioGRID) [PMID 28514442]; TXNL4B (BioGRID) [PMID 33961781]; U2AF2 (IntAct/BioGRID/HPRD) [PMID 12456665, 22365833, 22939629, 32296183, 35271311]; USP15 (IntAct/BioGRID) [PMID 19615732, 28276505, 33961781]; USP39 (IntAct/BioGRID) [PMID 19615732, 35627203]; USP4 (IntAct/BioGRID) [PMID 19615732, 20595234, 33961781]; UTP20 (BioGRID) [PMID 26344197]; VCAM1 (IntAct) [PMID 22623428]; VIRMA (BioGRID) [PMID 29507755]; WBP4 (IntAct/BioGRID) [PMID 16055720]; WWOX (BioGRID) [PMID 24550385]; XAB2 (BioGRID) [PMID 26344197]; XRCC6 (BioGRID) [PMID 30585729]; ZBTB8A (BioGRID) [PMID 21516116]; ZC3H18 (BioGRID) [PMID 29298432].
PRPF3 interacts with ZCCHC10 (IntAct/BioGRID) [PMID 22365833]; ZFPM2 (IntAct/BioGRID) [PMID 32296183]; ZGPAT (IntAct/BioGRID) [PMID 28514442, 28878014, 33961781]; ZNF131 (BioGRID) [PMID 26841866]; ZRANB1 (IntAct/BioGRID) [PMID 32296183, 35944360].
PRPF3 is in a complex with ACIN1 (CORUM) [PMID 12226669]; ALYREF (CORUM) [PMID 12226669]; AQR (CORUM) [PMID 12226669]; BCAS2 (CORUM) [PMID 12226669]; BUD13 (CORUM) [PMID 12226669]; BUD31 (CORUM) [PMID 12226669]; CACTIN (CORUM) [PMID 12226669]; CD2BP2 (CORUM) [PMID 12226669]; CDC40 (CORUM) [PMID 12226669]; CDC5L (CORUM) [PMID 12226669]; CDK12 (CORUM) [PMID 12226669]; CFAP20 (CORUM) [PMID 12226669]; CIRBP (CORUM) [PMID 12226669]; CPSF6 (CORUM) [PMID 12226669]; CRNKL1 (CORUM) [PMID 12226669]; CTNNBL1 (CORUM) [PMID 12226669]; CWC15 (CORUM) [PMID 12226669]; CWC22 (CORUM) [PMID 12226669]; DDX17 (CORUM) [PMID 12226669]; DDX23 (CORUM) [PMID 12226669]; DDX39B (CORUM) [PMID 12226669]; DDX3X (CORUM) [PMID 12226669]; DDX41 (CORUM) [PMID 12226669]; DDX46 (CORUM) [PMID 12226669]; DDX5 (CORUM) [PMID 12226669].
PRPF3 is in a complex with DHX15 (CORUM) [PMID 12226669]; DHX16 (CORUM) [PMID 12226669]; DHX38 (CORUM) [PMID 12226669]; DHX8 (CORUM) [PMID 12226669]; DHX9 (CORUM) [PMID 12226669]; DNAJC8 (CORUM) [PMID 12226669]; EFTUD2 (CORUM) [PMID 12226669]; EIF4A3 (CORUM) [PMID 12226669]; ESS2 (CORUM) [PMID 12226669]; HTATSF1 (CORUM) [PMID 12226669]; IGF2BP3 (CORUM) [PMID 12226669]; IK (CORUM) [PMID 12226669]; ISY1 (CORUM) [PMID 12226669]; LSM2 (CORUM) [PMID 12226669]; LSM3 (CORUM) [PMID 12226669]; LSM4 (CORUM) [PMID 12226669]; LSM6 (CORUM) [PMID 12226669]; LSM7 (CORUM) [PMID 12226669]; LUC7L3 (CORUM) [PMID 12226669]; MAGOH (CORUM) [PMID 12226669]; MFAP1 (CORUM) [PMID 12226669]; MOV10 (CORUM) [PMID 12226669]; MTREX (CORUM) [PMID 12226669]; NCBP1 (CORUM) [PMID 12226669]; NCBP2 (CORUM) [PMID 12226669].
PRPF3 is in a complex with NUDT21 (CORUM) [PMID 12226669]; PABPC1 (CORUM) [PMID 12226669]; PAXBP1 (CORUM) [PMID 12226669]; PLRG1 (CORUM) [PMID 12226669]; PPIE (CORUM) [PMID 12226669]; PPIH (CORUM) [PMID 12226669]; PPIL1 (CORUM) [PMID 12226669]; PPIL2 (CORUM) [PMID 12226669]; PPIL3 (CORUM) [PMID 12226669]; PPM1G (CORUM) [PMID 12226669]; PPWD1 (CORUM) [PMID 12226669]; PRP4K (CORUM) [PMID 12226669]; PRPF18 (CORUM) [PMID 12226669]; PRPF19 (CORUM) [PMID 12226669]; PRPF31 (CORUM) [PMID 12226669]; PRPF4 (CORUM) [PMID 12226669]; PRPF40A (CORUM) [PMID 12226669]; PRPF6 (CORUM) [PMID 12226669]; PRPF8 (CORUM) [PMID 12226669]; PUF60 (CORUM) [PMID 12226669]; RBM15 (CORUM) [PMID 12226669]; RBM17 (CORUM) [PMID 12226669]; RBM22 (CORUM) [PMID 12226669]; RBM25 (CORUM) [PMID 12226669]; RBM39 (CORUM) [PMID 12226669].
PRPF3 is in a complex with RBM8A (CORUM) [PMID 12226669]; RNPS1 (CORUM) [PMID 12226669]; SART1 (CORUM) [PMID 12226669]; SF1 (CORUM) [PMID 12226669]; SF3A1 (CORUM) [PMID 12226669]; SF3A2 (CORUM) [PMID 12226669]; SF3A3 (CORUM) [PMID 12226669]; SF3B1 (CORUM) [PMID 12226669]; SF3B2 (CORUM) [PMID 12226669]; SF3B3 (CORUM) [PMID 12226669]; SF3B4 (CORUM) [PMID 12226669]; SF3B6 (CORUM) [PMID 12226669]; SLU7 (CORUM) [PMID 12226669]; SMNDC1 (CORUM) [PMID 12226669]; SMU1 (CORUM) [PMID 12226669]; SNRNP200 (CORUM) [PMID 12226669]; SNRNP27 (CORUM) [PMID 12226669]; SNRNP40 (CORUM) [PMID 12226669]; SNRNP70 (CORUM) [PMID 12226669]; SNRPA (CORUM) [PMID 12226669]; SNRPA1 (CORUM) [PMID 12226669]; SNRPB (CORUM) [PMID 12226669]; SNRPB2 (CORUM) [PMID 12226669]; SNRPC (CORUM) [PMID 12226669]; SNRPD1 (CORUM) [PMID 12226669].
PRPF3 is in a complex with SNRPD2 (CORUM) [PMID 12226669]; SNRPD3 (CORUM) [PMID 12226669]; SNRPE (CORUM) [PMID 12226669]; SNRPF (CORUM) [PMID 12226669]; SNRPG (CORUM) [PMID 12226669]; SNU13 (CORUM) [PMID 12226669]; SNW1 (CORUM) [PMID 12226669]; SPEN (CORUM) [PMID 12226669]; SRRM1 (CORUM) [PMID 12226669]; SRRM2 (CORUM) [PMID 12226669]; SRRT (CORUM) [PMID 12226669]; SRSF1 (CORUM) [PMID 12226669]; SRSF11 (CORUM) [PMID 12226669]; SRSF2 (CORUM) [PMID 12226669]; SRSF3 (CORUM) [PMID 12226669]; SRSF4 (CORUM) [PMID 12226669]; SRSF5 (CORUM) [PMID 12226669]; SRSF6 (CORUM) [PMID 12226669]; SRSF7 (CORUM) [PMID 12226669]; SRSF9 (CORUM) [PMID 12226669]; SYF2 (CORUM) [PMID 12226669]; TCERG1 (CORUM) [PMID 12226669]; TFIP11 (CORUM) [PMID 12226669]; THOC1 (CORUM) [PMID 12226669]; THOC2 (CORUM) [PMID 12226669].
PRPF3 is in a complex with THOC3 (CORUM) [PMID 12226669]; THOC5 (CORUM) [PMID 12226669]; THOC6 (CORUM) [PMID 12226669]; THOC7 (CORUM) [PMID 12226669]; TRA2B (CORUM) [PMID 12226669]; TRIR (CORUM) [PMID 12226669]; TXNL4A (CORUM) [PMID 12226669]; U2AF1 (CORUM) [PMID 12226669]; U2AF2 (CORUM) [PMID 12226669]; U2SURP (CORUM) [PMID 12226669]; USP39 (CORUM) [PMID 12226669]; VIRMA (CORUM) [PMID 12226669]; WBP11 (CORUM) [PMID 12226669]; WTAP (CORUM) [PMID 12226669]; XAB2 (CORUM) [PMID 12226669]; ZNF207 (CORUM) [PMID 12226669].